Phenotype: Generalized hypotonia (part 2 of 3)
Species: Homo sapiens
Database: Human Phenotype Ontology gene annotations
Description: Generalized muscular hypotonia (abnormally low muscle tone).
Identifier: HP:0001290
Synonyms: Generalised decreased muscle tone; Generalised hypotonia; Generalised muscular hypotonia; Generalized decreased muscle tone; Generalized muscular hypotonia; Hypotonia, generalised
Parent terms: is a Hypotonia
Child terms with annotated genes: Generalized hypotonia due to defect at the neuromuscular junction (2); Episodic generalized hypotonia (2)

Genes with this phenotype in their diseases, continued:
- GFPT1: congenital myasthenic syndrome 4C (OMIM:608931); Congenital myasthenic syndrome with glycosylation defect (ORPHA:353327, frequent)
- GLB1: GM1 gangliosidosis type 2 (OMIM:230600, 1/1)
- GLDC: glycine encephalopathy 1 (OMIM:605899)
- GLE1: lethal arthrogryposis-anterior horn cell disease syndrome (OMIM:611890)
- GLI2: Septopreoptic holoprosencephaly (ORPHA:280195, frequent)
- GLRX5: Childhood-onset spasticity with hyperglycinemia (ORPHA:401866, occasional)
- GLUL: congenital brain dysgenesis due to glutamine synthetase deficiency (OMIM:610015, 1/1)
- GM2A: Tay-Sachs disease AB variant (OMIM:272750)
- GMPPA: alacrima, achalasia, and impaired intellectual development syndrome (OMIM:615510, 2/2)
- GMPPB: Congenital myasthenic syndrome with glycosylation defect (ORPHA:353327, frequent)
- GNAI3 (G protein subunit alpha i3): Auriculocondylar syndrome (ORPHA:137888, occasional)
- GNAO1: neurodevelopmental disorder with involuntary movements (OMIM:617493)
- GNB1: Global developmental delay-neuro-ophthalmological abnormalities-seizures-intellectual disability syndrome (ORPHA:488613, very frequent)
- GNB2: neurodevelopmental disorder with hypotonia and dysmorphic facies (OMIM:619503, 2/12)
- GNE (glucosamine (UDP-N-acetyl)-2-epimerase/N-acetylmannosamine kinase): Sialuria (ORPHA:3166, very frequent)
- GNPAT: rhizomelic chondrodysplasia punctata type 2 (OMIM:222765)
- GNPTAB: mucolipidosis type II (OMIM:252500, 2/7)
- GPAA1: Neurodevelopmental delay-seizures-ophthalmic anomalies-osteopenia-cerebellar atrophy syndrome (ORPHA:529665, frequent)
- GPHN: sulfite oxidase deficiency due to molybdenum cofactor deficiency type C (OMIM:615501, 1/1)
- GPX4: spondylometaphyseal dysplasia, Sedaghatian type (OMIM:250220); Spondylometaphyseal dysplasia, Sedaghatian type (ORPHA:93317, frequent)
- GRID2 (glutamate ionotropic receptor delta type subunit 2): Autosomal recessive congenital cerebellar ataxia due to GRID2 deficiency (ORPHA:363432, frequent)
- GRIK2: neurodevelopmental disorder with impaired language and ataxia and with or without seizures (OMIM:619580, 2/12)
- GRIN2B (glutamate ionotropic receptor NMDA type subunit 2B): intellectual developmental disorder, autosomal dominant 6, with or without seizures (OMIM:613970)
- GRIN2D: Non-specific early-onset epileptic encephalopathy (ORPHA:442835, frequent)
- GTF2E2: Trichothiodystrophy (ORPHA:33364, occasional)
- GTF2H5: Trichothiodystrophy (ORPHA:33364, occasional)
- GTPBP2: Jaberi-Elahi syndrome (OMIM:617988, 1/1)
- HACE1: spastic paraplegia-severe developmental delay-epilepsy syndrome (OMIM:616756)
- HADH (hydroxyacyl-CoA dehydrogenase): 3-hydroxyacyl-CoA dehydrogenase deficiency (OMIM:231530)
- HADHA: Long chain 3-hydroxyacyl-CoA dehydrogenase deficiency (ORPHA:5, occasional)
- HCN1: Non-specific early-onset epileptic encephalopathy (ORPHA:442835, frequent)
- HDAC8 (histone deacetylase 8): Cornelia de Lange syndrome 5 (OMIM:300882)
- HECW2: neurodevelopmental disorder with hypotonia, seizures, and absent language (OMIM:617268, 7/7)
- HERC2: Prader-Willi syndrome (OMIM:176270, very frequent); developmental delay with autism spectrum disorder and gait instability (OMIM:615516)
- HEXA: Tay-Sachs disease (OMIM:272800)
- HLCS: holocarboxylase synthetase deficiency (OMIM:253270)
- HNRNPU: developmental and epileptic encephalopathy, 54 (OMIM:617391)
- HSD17B10: HSD10 mitochondrial disease (OMIM:300438)
- HTRA2: 3-methylglutaconic aciduria type 8 (OMIM:617248)
- HUWE1: intellectual developmental disorder, X-linked, syndromic, Turner type (OMIM:309590, 14/20)
- IDH1: Metaphyseal chondromatosis with D-2-hydroxyglutaric aciduria (ORPHA:99646, occasional)
- IFIH1 (interferon induced with helicase C domain 1): Aicardi-Goutieres syndrome 7 (OMIM:615846); Singleton-Merten syndrome 1 (OMIM:182250)
- IFT81: short-rib thoracic dysplasia 19 with or without polydactyly (OMIM:617895, 2/2)
- INPP5E: Joubert syndrome 1 (OMIM:213300, 8/8)
- INPPL1: opsismodysplasia (OMIM:258480)
- IQSEC1 (IQ motif and Sec7 domain ArfGEF 1): intellectual developmental disorder with short stature and behavioral abnormalities (OMIM:618687, 5/5)
- IQSEC2: intellectual developmental disorder, X-linked 1 (OMIM:309530)
- ISCA2: multiple mitochondrial dysfunctions syndrome 4 (OMIM:616370)
- ITCH: syndromic multisystem autoimmune disease due to ITCH deficiency (OMIM:613385, 6/10)
- ITPR1: Spinocerebellar ataxia type 29 (ORPHA:208513, frequent); aniridia-cerebellar ataxia-intellectual disability syndrome (OMIM:206700, 7/7); spinocerebellar ataxia type 29 (OMIM:117360, 10/10)
- JKAMP: neurodevelopmental disorder with seizures and impaired intellectual and language development (OMIM:621533, 1/1)
- KANSL1: Koolen-de Vries syndrome (OMIM:610443, 21/22)
- KAT6A: autosomal dominant intellectual disability-craniofacial anomalies-cardiac defects syndrome (OMIM:616268, 2/5)
- KAT6B: genitopatellar syndrome (OMIM:606170)
- KATNIP: Joubert syndrome 26 (OMIM:616784, 2/3)
- KBTBD13: Childhood-onset nemaline myopathy (ORPHA:171439, occasional)
- KCNA2: Non-specific early-onset epileptic encephalopathy (ORPHA:442835, frequent)
- KCNB1: Non-specific early-onset epileptic encephalopathy (ORPHA:442835, frequent)
- KCNC2: Non-specific early-onset epileptic encephalopathy (ORPHA:442835, frequent)
- KCNC3: Spinocerebellar ataxia type 13 (ORPHA:98768, frequent)
- KCNH1: Temple-Baraitser syndrome (ORPHA:420561, frequent)
- KCNH5: Non-specific early-onset epileptic encephalopathy (ORPHA:442835, frequent)
- KCNJ10 (potassium inwardly rectifying channel subfamily J member 10): EAST syndrome (OMIM:612780)
- KCNK9: Birk-Barel syndrome (ORPHA:166108, frequent)
- KCNMA1: Generalized epilepsy-paroxysmal dyskinesia syndrome (ORPHA:79137, occasional); cerebellar atrophy, developmental delay, and seizures (OMIM:617643, 2/2)
- KCNN3: Zimmermann-Laband syndrome 3 (OMIM:618658)
- KCNT1: developmental and epileptic encephalopathy, 14 (OMIM:614959, 4/8)
- KDM1A: palatal anomalies-widely spaced teeth-facial dysmorphism-developmental delay syndrome (OMIM:616728)
- KDM3B: Diets-Jongmans syndrome (OMIM:618846, 5/13)
- KDM6A: Kabuki syndrome 2 (OMIM:300867, 1/3)
- KIAA0586: Joubert syndrome with Jeune asphyxiating thoracic dystrophy (ORPHA:397715, frequent); short-rib thoracic dysplasia 14 with polydactyly (OMIM:616546)
- KIAA0753: Orofaciodigital syndrome type 6 (ORPHA:2754, frequent)
- KIF14: microcephaly 20, primary, autosomal recessive (OMIM:617914)
- KIF1A: neuropathy, hereditary sensory and autonomic, type 2A (OMIM:201300); intellectual disability, autosomal dominant 9 (OMIM:614255, occasional)
- KIF22: spondyloepimetaphyseal dysplasia with multiple dislocations (OMIM:603546)
- KIF7: acrocallosal syndrome (OMIM:200990, 20/23); Orofaciodigital syndrome type 6 (ORPHA:2754, frequent)
- KLHL41 (kelch like family member 41): Childhood-onset nemaline myopathy (ORPHA:171439, occasional)
- KMT2C: Kleefstra syndrome 2 (OMIM:617768, very rare)
- KMT2E: O'Donnell-Luria-Rodan syndrome (OMIM:618512)
- KRAS (KRas proto-oncogene, GTPase): cardiofaciocutaneous syndrome 1 (OMIM:115150, 13/17)
- LAMA1 (laminin subunit alpha 1): ataxia - intellectual disability - oculomotor apraxia - cerebellar cysts syndrome (OMIM:615960, occasional)
- LARGE1: muscular dystrophy-dystroglycanopathy type B6 (OMIM:608840); muscular dystrophy-dystroglycanopathy (congenital with brain and eye anomalies), type A6 (OMIM:613154, 2/2)
- LARS1 (leucyl-tRNA synthetase 1): infantile liver failure syndrome 1 (OMIM:615438)
- LETM1 (leucine zipper and EF-hand containing transmembrane protein 1): Wolf-Hirschhorn syndrome (OMIM:194190, very frequent)
- LIAS (lipoic acid synthetase): lipoic acid synthetase deficiency (OMIM:614462)
- LIFR: Stüve-Wiedemann syndrome 1 (OMIM:601559)
- LMBRD1: methylmalonic aciduria and homocystinuria type cblF (OMIM:277380)
- LMOD3: nemaline myopathy 10 (OMIM:616165, 21/21)
- LONP1: CODAS syndrome (OMIM:600373, 4/4)
- LRPPRC: Congenital lactic acidosis, Saguenay-Lac-Saint-Jean type (ORPHA:70472, occasional)
- LRRC32: cleft palate, proliferative retinopathy, and developmental delay (OMIM:619074, 3/3)
- LRRC7: autosomal dominant intellectual developmental disorder 77 (OMIM:621415, 2/2)
- LYRM7: mitochondrial complex III deficiency nuclear type 8 (OMIM:615838, 1/1)
- MAG: Autosomal recessive spastic paraplegia type 75 (ORPHA:459056, frequent)
- MAGEL2: Prader-Willi syndrome (OMIM:176270, very frequent)
- MAMLD1: X-linked myotubular myopathy-abnormal genitalia syndrome (ORPHA:456328, very frequent)
- MAN2B1: alpha-mannosidosis (OMIM:248500)
- MANBA: beta-mannosidosis (OMIM:248510)
- MAP2K1: cardiofaciocutaneous syndrome 1 (OMIM:115150, 13/17)
- MAP2K2: cardiofaciocutaneous syndrome 1 (OMIM:115150, 13/17)
- MAPK1: Noonan syndrome 13 (OMIM:619087, 4/7)
- MAPRE2: skin creases, congenital symmetric circumferential, 2 (OMIM:616734)
- MARS2: combined oxidative phosphorylation defect type 25 (OMIM:616430, 2/2)
- MAST1: mega-corpus-callosum syndrome with cerebellar hypoplasia and cortical malformations (OMIM:618273, 4/6)
- MBOAT7: intellectual developmental disorder, autosomal recessive 57 (OMIM:617188, 15/16)
- MCCC1: 3-methylcrotonyl-CoA carboxylase 1 deficiency (OMIM:210200)
- MCCC2: 3-methylcrotonyl-CoA carboxylase 2 deficiency (OMIM:210210)
- MCOLN1: mucolipidosis type IV (OMIM:252650)
- MDGA2: Non-specific early-onset epileptic encephalopathy (ORPHA:442835, frequent)
- MED12: intellectual developmental disorder, X-linked, syndromic, Lujan-Fryns type (OMIM:309520)
- MED12L: Nizon-Isidor syndrome (OMIM:618872, 2/6)
- MED13L: cardiac anomalies - developmental delay - facial dysmorphism syndrome (OMIM:616789)
- MGAT2: MGAT2-congenital disorder of glycosylation (OMIM:212066, 1/3); MGAT2-CDG (ORPHA:79329, occasional)
- MICOS13 (mitochondrial contact site and cristae organizing system subunit 13): combined oxidative phosphorylation deficiency 37 (OMIM:618329, 2/4)
- MKRN3: Prader-Willi syndrome (OMIM:176270, very frequent)
- MKRN3-AS1: Prader-Willi syndrome (OMIM:176270, very frequent)
- MKS1: Joubert syndrome 28 (OMIM:617121, 2/2)
- MLXIPL: Williams-Beuren syndrome (OMIM:194050)
- MLYCD: malonic aciduria (OMIM:248360)
- MMAA: methylmalonic aciduria, cblA type (OMIM:251100)
- MMACHC: methylmalonic aciduria and homocystinuria type cblC (OMIM:277400)
- MMADHC: methylmalonic aciduria and homocystinuria type cblD (OMIM:277410)
- MN1: CEBALID syndrome (OMIM:618774, 19/21)
- MOCS3: Molybdenum cofactor deficiency, type B2 (OMIM:621373, 1/1)
- MOGS: MOGS-congenital disorder of glycosylation (OMIM:606056, 1/1)
- MORC2: Autosomal dominant Charcot-Marie-Tooth disease type 2Z (ORPHA:466768, very rare)
- MPC1: mitochondrial pyruvate carrier deficiency (OMIM:614741)
- MPI: MPI-congenital disorder of glycosylation (OMIM:602579)
- MPLKIP: Trichothiodystrophy (ORPHA:33364, occasional)
- MPV17: mitochondrial DNA depletion syndrome 6 (hepatocerebral type) (OMIM:256810, 1/1)
- MRE11: Ataxia-telangiectasia-like disorder (ORPHA:251347, frequent)
- MRPS14: combined oxidative phosphorylation deficiency 38 (OMIM:618378, 1/1)
- MRPS22: hypotonia with lactic acidemia and hyperammonemia (OMIM:611719, 3/3)
- MRPS28 (mitochondrial ribosomal protein S28): combined oxidative phosphorylation deficiency 47 (OMIM:618958, 1/1)
- MSL2: Karayol-Borroto-Haghshenas neurodevelopmental syndrome (OMIM:620985, 1/1)
- MSL3: Basilicata-Akhtar syndrome (OMIM:301032, 13/16)
- MSTO1: mitochondrial myopathy-cerebellar ataxia-pigmentary retinopathy syndrome (OMIM:617675); Mitochondrial myopathy-cerebellar ataxia-pigmentary retinopathy syndrome (ORPHA:502423, frequent)
- MT-TE: Mitochondrial myopathy with reversible cytochrome C oxidase deficiency (ORPHA:254864, very frequent)
- MT-TN: mitochondrial complex IV deficiency, nuclear type 1 (OMIM:220110, 11/11)
- MT-TS1: mitochondrial complex IV deficiency, nuclear type 1 (OMIM:220110, 11/11)
- MTM1: X-linked myotubular myopathy-abnormal genitalia syndrome (ORPHA:456328, very frequent)
- MTMR14: autosomal dominant centronuclear myopathy (OMIM:160150, 1/1); Autosomal dominant centronuclear myopathy (ORPHA:169189, frequent)
- MTOR: macrocephaly-intellectual disability-neurodevelopmental disorder-small thorax syndrome (OMIM:616638)
- MTX2: mandibuloacral dysplasia progeroid syndrome (OMIM:619127, 5/6)
- MUSK: congenital myasthenic syndrome 4C (OMIM:608931)
- MVK: mevalonic aciduria (OMIM:610377)
- MYF6: Autosomal dominant centronuclear myopathy (ORPHA:169189, frequent)
- MYH2 (myosin heavy chain 2): myopathy, proximal, and ophthalmoplegia (OMIM:605637, 1/1)
- MYH7: Classic multiminicore myopathy (ORPHA:324604, frequent)
- MYL2: myopathy, myofibrillar, 12, infantile-onset, with cardiomyopathy (OMIM:619424, 4/4)
- MYMK: Carey-Fineman-Ziter syndrome 1 (OMIM:254940)
- MYO18B: Klippel-Feil anomaly-myopathy-facial dysmorphism syndrome (OMIM:616549, 1/2)
- MYO5A: Griscelli syndrome type 1 (ORPHA:79476, very frequent)
- MYOD1 (myogenic differentiation 1): myopathy, congenital, with diaphragmatic defects, respiratory insufficiency, and dysmorphic facies (OMIM:618975, 1/1)
- MYPN: Cap myopathy (ORPHA:171881, occasional); Childhood-onset nemaline myopathy (ORPHA:171439, occasional)
- NAA10: microphthalmia, syndromic 1 (OMIM:309800, 4/4); Ogden syndrome (ORPHA:276432, frequent)
- NAA20 (N-alpha-acetyltransferase 20, NatB catalytic subunit): intellectual developmental disorder, autosomal recessive 73 (OMIM:619717, 2/5)
- NAGA: alpha-N-acetylgalactosaminidase deficiency type 1 (OMIM:609241)
- NANS: spondyloepimetaphyseal dysplasia, Genevieve type (OMIM:610442)
- NARS1: neurodevelopmental disorder with microcephaly, impaired language, and gait abnormalities (OMIM:619091, 7/17); neurodevelopmental disorder with microcephaly, impaired language, epilepsy, and gait abnormalities (OMIM:619092, 3/7)
- NARS2: combined oxidative phosphorylation defect type 24 (OMIM:616239)
- NAV3: neurodevelopmental disorder with poor or absent speech, dysmorphic facies, and behavioral abnormalities (OMIM:621182, 2/2)
- NDUFA1: mitochondrial complex I deficiency, nuclear type 12 (OMIM:301020, 1/2)
- NDUFA11 (NADH:ubiquinone oxidoreductase subunit A11): mitochondrial complex I deficiency, nuclear type 14 (OMIM:618236, 3/7)
- NDUFA12: mitochondrial complex I deficiency, nuclear type 23 (OMIM:618244)
- NDUFA6: mitochondrial complex I deficiency, nuclear type 33 (OMIM:618253, 1/4)
- NDUFAF4: mitochondrial complex I deficiency, nuclear type 15 (OMIM:618237, 5/5)
- NDUFAF5 (NADH:ubiquinone oxidoreductase complex assembly factor 5): mitochondrial complex I deficiency, nuclear type 16 (OMIM:618238)
- NDUFB8: mitochondrial complex I deficiency, nuclear type 32 (OMIM:618252, 2/2)
- NDUFS1: mitochondrial complex I deficiency, nuclear type 5 (OMIM:618226)
- NDUFS2: mitochondrial complex I deficiency, nuclear type 6 (OMIM:618228, 2/6)
- NDUFS3: mitochondrial complex I deficiency, nuclear type 8 (OMIM:618230)
- NDUFS7: mitochondrial complex I deficiency, nuclear type 3 (OMIM:618224)
- NDUFV2 (NADH:ubiquinone oxidoreductase core subunit V2): mitochondrial complex I deficiency, nuclear type 7 (OMIM:618229)
- NEB: Childhood-onset nemaline myopathy (ORPHA:171439, occasional)
- NECAP1: Non-specific early-onset epileptic encephalopathy (ORPHA:442835, frequent); developmental and epileptic encephalopathy, 21 (OMIM:615833, 4/4)
- NEMF: intellectual developmental disorder with speech delay and axonal peripheral neuropathy (OMIM:619099, 4/9)
- NEU1 (neuraminidase 1): sialidosis type 2 (OMIM:256550)
- NKX2-1: brain-lung-thyroid syndrome (OMIM:610978)
- NKX6-2: NKX6-2-related autosomal recessive hypomyelinating leukodystrophy (ORPHA:527497, frequent)
- NODAL: Septopreoptic holoprosencephaly (ORPHA:280195, frequent)
- NONO: intellectual developmental disorder, X-linked, syndromic 34 (OMIM:300967); Macrocephaly-intellectual disability-left ventricular non compaction syndrome (ORPHA:466791, frequent)
- NOVA2: neurodevelopmental disorder with or without autistic features and/or structural brain abnormalities (OMIM:618859, 3/4)
- NPAP1: Prader-Willi syndrome (OMIM:176270, very frequent)
- NPC1 (NPC intracellular cholesterol transporter 1): Niemann-Pick disease, type C1 (OMIM:257220)
- NPHP1: Joubert syndrome with renal defect (OMIM:609583)
- NRAS: Noonan syndrome 6 (OMIM:613224, obligate)
- NRXN1 (neurexin 1): Pitt-Hopkins-like syndrome 2 (OMIM:614325)
- NSD2: Wolf-Hirschhorn syndrome (OMIM:194190, very frequent)
- NSDHL: CK syndrome (ORPHA:251383, frequent); CK syndrome (OMIM:300831)
- NTRK2: Non-specific early-onset epileptic encephalopathy (ORPHA:442835, frequent); developmental and epileptic encephalopathy, 58 (OMIM:617830, 2/4)
- NUP214: encephalopathy, acute, infection-induced, susceptibility to, 9 (OMIM:618426, 2/3)
- NUS1 (NUS1 dehydrodolichyl diphosphate synthase subunit): Non-specific early-onset epileptic encephalopathy (ORPHA:442835, frequent); congenital disorder of glycosylation, type Iaa (OMIM:617082, 2/2)
- ODC1: neurodevelopmental disorder with alopecia and brain abnormalities (OMIM:619075, 3/3)
- OFD1: Orofaciodigital syndrome type 6 (ORPHA:2754, frequent)
- OPHN1 (oligophrenin 1): X-linked intellectual disability-cerebellar hypoplasia syndrome (ORPHA:137831, frequent); intellectual developmental disorder, X-linked, syndromic, Billuart type (OMIM:300486, 3/5)
- OSTM1: autosomal recessive osteopetrosis 5 (OMIM:259720)
- OTUD6B (OTU deubiquitinase 6B): intellectual developmental disorder with dysmorphic facies, seizures, and distal limb anomalies (OMIM:617452, 9/12); Early-onset seizures-distal limb anomalies-facial dysmorphism-global developmental delay syndrome (ORPHA:505237, frequent)
- OTX2: syndromic microphthalmia type 5 (OMIM:610125, 1/1)
- PACS1: Schuurs-Hoeijmakers syndrome (OMIM:615009)
- PACS2 (phosphofurin acidic cluster sorting protein 2): Non-specific early-onset epileptic encephalopathy (ORPHA:442835, frequent)
- PAK1: intellectual developmental disorder with macrocephaly, seizures, and speech delay (OMIM:618158)
- PARS2: Non-specific early-onset epileptic encephalopathy (ORPHA:442835, frequent)
- PAX7: myopathy, congenital, progressive, with scoliosis (OMIM:618578, 3/5)
- PBX1: congenital anomalies of kidney and urinary tract syndrome with or without hearing loss, abnormal ears, or developmental delay (OMIM:617641)
- PCBD1: pterin-4 alpha-carbinolamine dehydratase 1 deficiency (OMIM:264070, 2/13)
- PDE6D (phosphodiesterase 6D): Joubert syndrome 22 (OMIM:615665, 1/1); Orofaciodigital syndrome type 6 (ORPHA:2754, frequent)
- PDHA1: pyruvate dehydrogenase E1-alpha deficiency (OMIM:312170)
- PDHB: pyruvate dehydrogenase E1-beta deficiency (OMIM:614111, 2/2)
- PDP1: pyruvate dehydrogenase phosphatase deficiency (OMIM:608782)
- PET100: mitochondrial complex IV deficiency, nuclear type 12 (OMIM:619055, 5/10)
- PEX1: peroxisome biogenesis disorder 1A (Zellweger) (OMIM:214100); peroxisome biogenesis disorder 1B (OMIM:601539)
- PEX12: peroxisome biogenesis disorder 3A (Zellweger) (OMIM:614859); peroxisome biogenesis disorder type 3B (OMIM:266510)
- PEX14: peroxisome biogenesis disorder 13A (Zellweger) (OMIM:614887, 1/1)
- PEX16: peroxisome biogenesis disorder 8A (Zellweger) (OMIM:614876)
- PEX2: peroxisome biogenesis disorder 5B (OMIM:614867)
- PEX3: peroxisome biogenesis disorder 10A (Zellweger) (OMIM:614882)
- PEX5: peroxisome biogenesis disorder 2A (Zellweger) (OMIM:214110)
- PEX6: peroxisome biogenesis disorder 4A (Zellweger) (OMIM:614862, 1/1); peroxisome biogenesis disorder 4B (OMIM:614863)
- PGM3: immunodeficiency 23 (OMIM:615816)
- PHF21A: intellectual developmental disorder with behavioral abnormalities and craniofacial dysmorphism with or without seizures (OMIM:618725, 3/6)
- PHF6 (PHD finger protein 6): Borjeson-Forssman-Lehmann syndrome (OMIM:301900)
- PIEZO2: arthrogryposis, distal, with impaired proprioception and touch (OMIM:617146); Marden-Walker syndrome (OMIM:248700)
- PIGB: developmental and epileptic encephalopathy, 80 (OMIM:618580, 7/8)
- PIGG: intellectual disability, autosomal recessive 53 (OMIM:616917)
- PIGH: glycosylphosphatidylinositol biosynthesis defect 17 (OMIM:618010)
- PIGK: neurodevelopmental disorder with hypotonia and cerebellar atrophy, with or without seizures (OMIM:618879, 12/12)
- PIGN (phosphatidylinositol glycan anchor biosynthesis class N): multiple congenital anomalies-hypotonia-seizures syndrome 1 (OMIM:614080)
- PIGS: glycosylphosphatidylinositol biosynthesis defect 18 (OMIM:618143, 4/4)
- PIGT: multiple congenital anomalies-hypotonia-seizures syndrome 3 (OMIM:615398)
- PIGV: hyperphosphatasia with impaired intellectual development syndrome 1 (OMIM:239300)
- PIK3CA: megalencephaly-capillary malformation-polymicrogyria syndrome (OMIM:602501)
- PLA2G6: neurodegeneration with brain iron accumulation 2A (OMIM:256600)
